Organism: Mus musculus
Source: Enrichr library miRTarBase 2017
Set type: experimentally supported targets of a microRNA
Resource: http://mirtarbase.mbc.nctu.edu.tw/

Genes (20):
- Tmem179 (transmembrane protein 179)
- Phactr1 (phosphatase and actin regulator 1)
- Vsx1 (visual system homeobox 1)
- Fbxl16 (F-box and leucine-rich repeat protein 16)
- Ccdc25 (coiled-coil domain containing 25)
- Ets1 (Ets proto-oncogene 1, transcription factor)
- Map3k7 (mitogen-activated protein kinase kinase kinase 7)
- Tars2 (threonyl-tRNA synthetase 2, mitochondrial (putative))
- Ildr2 (immunoglobulin-like domain containing receptor 2)
- Clgn (calmegin)
- Smo (smoothened, frizzled class receptor)
- Efr3b (EFR3 homolog B)
- Maff (Maf bZIP transcription factor F)
- Ephb3 (Eph receptor B3)
- Exoc8 (exocyst complex component 8)
- Usp22 (ubiquitin specific peptidase 22)
- Rnf150 (ring finger protein 150)
- Mylip (myosin regulatory light chain interacting protein)
- Dync1li2 (dynein, cytoplasmic 1 light intermediate chain 2)
- Tbx5 (T-box 5)

Gene set: mmu-miR-326-3p
